Disease: Paget disease of bone 3
Species: Danio rerio
Database: Alliance of Genome Resources disease annotations
Description: A Paget's disease of bone that has material basis in heterozygous mutation in the SQSTM1 gene on chromosome 5q35.
Identifier: DOID:0081366
Synonyms: Paget's disease of bone 3; PDB3
Parent terms: is a autosomal dominant disease; is a Paget disease of bone
Evidence codes: IEA electronic annotation

Associated genes (1):
- sqstm1 (sequestosome 1): implicated via orthology, IEA based on SQSTM1 (Hsa)
